ZK550.4
Caenorhabditis elegans, WormEnrichr library GO Biological Process 2018

Set type: genes annotated to a Gene Ontology biological process

Genes (98):
hlh-4, ets-9, ldb-1, cebp-2, mdt-31, nfyc-1, aptf-2, prmt-7, npp-5, taf-7.2, npp-15, klf-1, tbx-8, unc-130, hlh-14, let-765, pes-1, sptf-1, ets-7, lin-53, ets-5, ceh-6, lin-48, daf-16, cfp-1,
egl-27, npp-20, ada-2, tlk-1, npp-2, zfp-3, aatf-1, sprp-4, let-19, bir-1, sna-1, hlh-6, unc-37, his-68, tbp-1, cky-1, pfd-5, klf-2, dpy-22, vab-3, pop-1, smrc-1, C18B2.4, sor-3, hlh-8,
hlh-3, ets-8, klf-3, bet-1, elf-1, aptf-3, him-6, prmt-9, egl-43, tbx-2, prmt-5, F19F10.1, jmjd-2, taf-13, rgr-1, lin-31, prmt-1, egl-44, aptf-1, mxl-2, wbp-2, tbx-9, cep-1, taf-7.1, daf-19,
npp-19, hlh-15, bro-1, lin-54, mml-1, unc-39, hlh-11, ets-4, spt-5, epc-1, ama-1, rrp-8, zfp-2, ttx-3, aptf-4, jmjc-1, gon-4, madf-10, let-49, tbx-7, F36F2.1, zfh-2, athp-2
